Organism: Mus musculus
Source: Mouse Genome Informatics, Mammalian Phenotype annotations of single-gene genotypes

Genes whose perturbation gives this phenotype (2):
- Drd2 (dopamine receptor D2): Drd2<tm1Schm>/Drd2<tm1Schm> PMID:16525059
- Gpr39 (G protein-coupled receptor 39): Gpr39<tm1Lex>/Gpr39<tm1Lex> PMID:17030183

Phenotype: abnormal large intestinal transit time
any anomaly in the time it takes for a bolus of material to pass through the large intestine
Identifier: MP:0006003
Parent terms: is a abnormal intestinal transit time
